# Recurrent Respiratory Tract Infections

Organism: Homo sapiens
Source: Harmonizome dataset DisGeNET Gene-Disease Associations
Set type: disease
Association: gene-disease associations curated from genetic association studies
Measurement: genetic association by data aggregation from genome-wide association and other genetic association studies

Genes (13):
- PIK3CD (phosphatidylinositol-4,5-bisphosphate 3-kinase catalytic subunit delta)
- FCN2 (ficolin 2)
- MKS1 (MKS transition zone complex subunit 1)
- LRBA (LPS responsive beige-like anchor protein)
- DCLRE1C (DNA cross-link repair 1C)
- RPGR (retinitis pigmentosa GTPase regulator)
- MBL2 (mannose binding lectin 2)
- TLR2 (toll like receptor 2)
- MKKS (MKKS centrosomal shuttling protein)
- SH2D1A (SH2 domain containing 1A)
- OFD1 (OFD1 centriole and centriolar satellite protein)
- IL21R (interleukin 21 receptor)
- FCN3 (ficolin 3)

Link: https://www.disgenet.org/browser/0/1/0/C0863094
